USE1 (Saccharomyces cerevisiae): relations recorded in curated interaction databases

USE1 interacts with ADH1 (IntAct/BioGRID) [PMID 16429126]; CCR4 (BioGRID) [PMID 29158339]; CDC6 (IntAct) [PMID 16429126]; NAB2 (BioGRID) [PMID 19840948]; YKT6 (IntAct/BioGRID) [PMID 12893879, 16429126].